GO term: trans, trans-farnesyl diphosphate biosynthetic process
Species: Mus musculus
Database: Gene Ontology annotations
Description: The chemical reactions and pathways resulting in the formation of 2-trans,6-trans-farnesyl diphosphate from prenyl diphosphate.
Identifier: GO:0045337
Synonyms: farnesyl diphosphate anabolism; farnesyl diphosphate biosynthesis; farnesyl diphosphate formation; farnesyl diphosphate synthesis
Parent terms: is a phospholipid biosynthetic process; is a terpenoid biosynthetic process; is a farnesyl diphosphate metabolic process; is a dimethylallyl diphosphate metabolic process
Aspect: biological process
Evidence codes: IBA biological aspect of ancestor; IEA electronic annotation; ISO sequence orthology

Genes annotated directly (2):
- Fdps (farnesyl diphosphate synthetase): involved in, IBA; IEA; ISO
- Ggps1 (geranylgeranyl diphosphate synthase 1): involved in, IEA
